Set: GOBP_CHAPERONE_MEDIATED_PROTEIN_COMPLEX_ASSEMBLY
Species: Mus musculus
Database: MSigDB 2026.2.Mm, GO biological process
Description: chaperone-mediated protein complex assembly
Exact source: GO:0051131

Members (23):
- Bbs10 (Bardet-Biedl syndrome 10)
- Bbs12 (Bardet-Biedl syndrome 12)
- Cct2 (chaperonin containing TCP1 subunit 2)
- Clu (clusterin)
- Dnlz (DNL-type zinc finger)
- Hopx (HOP homeobox)
- Hsp90aa1 (heat shock protein 90, alpha (cytosolic), class A member 1)
- Hsp90ab1 (heat shock protein 90 alpha (cytosolic), class B member 1)
- Hspa1a (heat shock protein family A (Hsp70) member 1A)
- Hspa4 (heat shock protein family A (Hsp70) member 4)
- Lonp1 (lon peptidase 1, mitochondrial)
- Mkks (McKusick-Kaufman syndrome)
- Ndufaf1 (NADH:ubiquinone oxidoreductase complex assembly factor 1)
- Pet100 (PET100 homolog)
- Pfdn6 (prefoldin subunit 6)
- Psmg1 (proteasome (prosome, macropain) assembly chaperone 1)
- Psmg2 (proteasome (prosome, macropain) assembly chaperone 2)
- Psmg3 (proteasome (prosome, macropain) assembly chaperone 3)
- Ptges3 (prostaglandin E synthase 3)
- Ptges3l (prostaglandin E synthase 3 like)
- Rhbdf1 (rhomboid 5 homolog 1)
- Stub1 (STIP1 homology and U-Box containing protein 1)
- Tmem35a (transmembrane protein 35A)
